Organism: Mus musculus
Source: Gene Ontology annotations
Aspect: biological process
Evidence codes: ISO sequence orthology; ISS sequence or structural similarity

Genes annotated directly (1):
- Spx (spexin hormone): involved in, ISS; ISO

GO term: negative regulation of renal sodium excretion
Any process that decreases the amount of sodium excreted in urine over a unit of time.
Identifier: GO:0035814
Parent terms: is a regulation of renal sodium excretion; is a negative regulation of secretion; is a negative regulation of multicellular organismal process
Regulates: negatively regulates renal sodium excretion
